Phenotype: abnormal lumbar dorsal root ganglion morphology
Species: Mus musculus
Database: Mouse Genome Informatics, Mammalian Phenotype annotations of single-gene genotypes
Description: any structural anomaly of the group of nerve cell bodies located on the dorsal spinal roots within the vertebral column at the level of the lumbar vertebrae
Identifier: MP:0006404
Synonyms: abnormal lumbar dorsal root ganglia morphology; abnormal lumbar DRG morphology
Parent terms: is a abnormal dorsal root ganglion morphology
Child terms with annotated genes: abnormal L4 dorsal root ganglion morphology (8); abnormal L5 dorsal root ganglion morphology (8); abnormal L3 dorsal root ganglion morphology (1)

Genes whose perturbation gives this phenotype (5):
- Elp1 (elongator complex protein 1): Elp1<tm1.2Id>/Elp1<tm1.2Id> PMID:22922231; Elp1<tm1.1Id>/Elp1<tm1.2Id> PMID:22922231
- Gabbr1 (gamma-aminobutyric acid type B receptor subunit 1): Gabbr1<tm1Bet>/Gabbr1<tm1Bet> PMID:18206390
- Ndn (necdin, MAGE family member): Ndn<tm1.1Mus>/Ndn<+> PMID:17116257
- Ntrk3 (neurotrophic tyrosine kinase, receptor, type 3): Ntrk3<tm1Bbd>/Ntrk3<tm1Bbd> PMID:8145824
- Zfp106 (zinc finger protein 106): Zfp106<tm1a(KOMP)Wtsi>/Zfp106<tm1a(KOMP)Wtsi> PMID:26604141

Further genes annotated to more specific terms (10):
Bcl2, Bdnf, Dock3, Gal, Galr2, Gdf15, Ngfr, Ntf3, Ntf5, Ntrk2
